GO term: high-affinity lysine transmembrane transporter activity
Species: Xenopus tropicalis
Database: Gene Ontology annotations
Description: Enables the transfer of lysine from one side of a membrane to the other. In high-affinity transport the transporter is able to bind the solute even if it is only present at very low concentrations.
Identifier: GO:0005292
Synonyms: high affinity lysine transmembrane transporter activity
Parent terms: is a high-affinity basic amino acid transmembrane transporter activity; is a L-lysine transmembrane transporter activity
Aspect: molecular function
Evidence codes: IBA biological aspect of ancestor

Genes annotated directly (1):
- slc25a29 (solute carrier family 25 (mitochondrial carnitine/acylcarnitine carrier), member 29): enables, IBA
